GO term: DNA topoisomerase type I (single strand cut, ATP-independent) activity
Species: Escherichia coli K-12
Database: Gene Ontology annotations
Description: Catalysis of a DNA topological transformation by transiently cleaving one DNA strand at a time to allow passage of another strand; changes the linking number by +1 per catalytic cycle.
Identifier: GO:0003917
Synonyms: type I DNA topoisomerase activity; type I topoisomerase activity
Parent terms: is a DNA topoisomerase activity
Aspect: molecular function
Evidence codes: IBA biological aspect of ancestor; IDA direct assay; IEA electronic annotation; IMP mutant phenotype

Genes annotated directly (3):
- topB (DNA topoisomerase III): enables, IDA PMID:2843517; IDA PMID:6326814; IEA; IBA
- topA (DNA topoisomerase I): enables, IMP PMID:10347233; IEA; IBA
- yrdD (putative DNA topoisomerase): enables, IEA
